EHF (ETS homologous factor)
Homo sapiens, ChEA3 tissue library, lymphatic

Content: genes co-expressed with the factor in samples of this tissue

Co-expressed genes (300):
RP11-350D17.3, MAGEA11, SCGB1D2, MMP7, PKP2, ITGB8, LYPLA2P3, XAGE2, CTC-447K7.1, MAGEC1, RP11-740N7.3, SLC25A3P1, NDP, GLOD5, FBXO32, TFAP2C, MMP20, C6orf15, FOLR1, FAM110C, IGLV2-14, PRUNE2, MAGEB4, ZNF663P, KLK5,
SGPL1, IGLJ2, CCDC6, AF186192.5, PPP1R14C, CYCSP53, SCNN1A, SPAG11B, OR51H2P, RP11-545A16.3, TFCP2L1, MTCO2P12, RP11-927P21.12, ZNF840P, IGKV2D-28, ZBTB7C, AMY1C, RP11-351I24.3, DUSP5P2, ATP6V1B1, IGKV1-17, KLK6, ACP3, ST6GALNAC5, CLPSL1,
MAN1A2P1, WDR72, PHACTR3, RP11-344N17.11, RP11-632K20.8, RP4-700A9.1, IGLV3-30, MRPL35P4, TRPS1, PCDHB5, RP13-644M16.5, WT1, FBXO21, PCDHA12, RP11-159H20.3, FKBP5, PCDH19, AC005033.6, SCGB1D1, GRAMD2A, IGHV2-5, OR1N1, RP11-175B9.3, KLK7, CDH16,
RP5-981L23.2, HOMER2, MAGEA4, DLG5, LL0XNC01-73E8.1, SSR1, MTND2P11, NDUFB4P11, AOC1, RP11-98H4.1, IGLV3-17, SLC9A2, CP, OR13K1P, RP11-22K10.1, GRHL2, ASS1P11, RP11-8P13.1, USP9X, ESR1, RPL31P20, CDH6, PRR15, RP11-428P16.3, DSG2,
HSD11B2, MUC1, AC009237.2, PRKX, OR5AW1P, FOXO3, OR10A6, ZNF728, ESRP1, POLR3GP1, AC139103.1, OR52B1P, OR1AA1P, DBT, AC226119.4, RP11-342L8.2, ADORA3, RP11-803B1.2, RP11-640N20.5, GOLGB1, SUSD2, CTC-461H2.3, CLEC5A, LGR4, CDS1,
IGKV2-40, CMTM4, WNK1, DSC2, IGKV1-5, COX6CP13, PROM2, TMC4, CCNG2P1, KIF4B, RP11-507K12.1, AP1M2, AKAP3, ATP1A1, PRR15L, MAP7, RARRES1, IGLV2-34, C9orf152, NEO1, TMED10, VN1R21P, PTPN13, RP11-691F15.1, EMX2,
CTD-2114J12.1, SLC44A4, LAMA3, DEUP1, BLOC1S5-TXNDC5, ARHGEF35, CATSPERT, CXCL9, FGF18, RP11-65B7.2, BEX2, S100A1, EPCAM, MTATP6P7, AMY1A, RP11-34H11.6, MSLN, CTD-2287O16.1, BBOX1, OR13H1, ERP27, RP11-428P16.2, NRIP1, MAGEB3, RP11-550I15.1,
GPRIN2, CLIC6, KLK13, RP11-667M19.1, AK4, ZNF334, CLDN7, CCN4, ELOCP21, PCDHB2, PCDHB13, RP1-154J13.3, SCGB2A1, CTD-2339M3.1, OVOL2, NCSTNP1, CANX, OTUD7B, NPAS3, MTCO1P12, WNK3, RBM22P7, RPS3P1, ERI2, AMY1B,
PRIMA1, AC004004.2, RP11-550A18.1, IGLV7-43, SPON1, FGD4, DSP, AC000041.8, PATJ, IDH1, IGLV1-40, RBBP8NL, RP11-1315F8.2, HACD3, TMEM125, ZC3H14, CD2AP, SAMD15, EYA2, RP11-72M10.5, OCLN, ZNRF3, CXCL11, EXPH5, GOLPH3L,
KLK8, IGKV2D-30, USP54, RANBP17, NPFFR1, RHPN2, AKAP19, MSR1, SLC34A2, FOXA1, RP11-529A4.10, PROM1, PPP2R3A, WDR49, KIAA1671, OTOP1, XDH, KCNB1, RNASE9, ZNF519P2, SPINT2, RP11-476J6.1, NHS, FAIM, CXCL10,
PIK3CB, DYNC2H1, OR8D1, GUCY2GP, WWC1, MTCYBP15, MLH3, C1orf210, KDM6A, RP5-862P8.2, RP1-154J13.2, SELENOI, CARS1P2, RP11-136G2.1, NBEAP1, COX7B2, REST, BNIP3P39, HTR2C, SAMD12, PPM1H, OXTR, CXADR, RP11-489M13.3, CST1,
RP11-846F4.10, NDUFS5P1, ZNF519P3, MAGEA2, CIMAP3, TTC3P1, CLDN16, RP11-386M24.1, RCN2, PCDHA11, GPR158, BTF3L4, SACK1H, PPA1, MIA3, PPP1CB, SPINT1, IGKV1-33, RPL23AP62, C1orf116, THRB, KB-1562D12.3, AR, MAGEA3, TOM1L1
